Organism: Caenorhabditis elegans
Source: WormEnrichr library Phenotypes WormBase 2018
Set type: genes associated with a phenotype

Genes (17):
- daf-3 (Smad protein daf-3)
- delm-1 (DEgenerin Linked to Mechanosensation)
- npr-8 (G-protein coupled receptors family 1 profile domain-containing protein;putative G-protein coupled receptor npr-8)
- flp-10 (FMRF-Like Peptide)
- npr-12 (G-protein coupled receptors family 1 profile domain-containing protein)
- W07E11.1 (glutamate synthase (NADH))
- gar-2 (G-protein coupled receptors family 1 profile domain-containing protein;Muscarinic acetylcholine receptor gar-2)
- unc-89 (Muscle M-line assembly protein unc-89)
- egl-37
- unc-44 (AO66 ankyrin;Ankyrin-2;Trans-sialidase;UNC-44;ZU5 domain-containing protein)
- gpa-16 (Guanine nucleotide-binding protein alpha-16 subunit)
- flp-33 (FMRF-Like Peptide)
- ins-22 (putative insulin-like peptide alpha-type 2)
- egl-44 (TEA domain-containing protein;Transcription enhancer factor-like protein egl-44)
- npr-9 (Galanin-like G-protein coupled receptor npr-9)
- gpc-1 (Guanine nucleotide-binding protein subunit gamma)
- flp-28 (FMRF-Like Peptide)

Gene list: head bend angle decreased WBPhenotype:0002285
